Gene list: positive regulation of Rho protein signal transduction (GO:0035025)
Species: Danio rerio
Database: FishEnrichr library GO Biological Process 2018
Set type: genes annotated to a Gene Ontology biological process

Genes (29):
- gpr4 (G protein-coupled receptor 4)
- abraa (actin binding Rho activating protein a)
- abrab (actin binding Rho activating protein b)
- gpr18 (G protein-coupled receptor 18)
- f2r (coagulation factor II thrombin receptor)
- lpar4 (lysophosphatidic acid receptor 4)
- tm4sf21b (transmembrane 4 L six family member 21b)
- si:ch211-132e22
- p2ry10 (P2Y receptor family member 10)
- gpr174 (G protein-coupled receptor 174)
- p2ry8 (P2Y receptor family member 8)
- si:dkey-96n2
- lpar5b (lysophosphatidic acid receptor 5b)
- lpar6a (lysophosphatidic acid receptor 6a)
- gpr20 (G protein-coupled receptor 20)
- LOC101882856
- lpar6b (lysophosphatidic acid receptor 6b)
- LOC100333265 (proteinase-activated receptor 3)
- f2r2.1 (coagulation factor II thrombin receptor 2.1)
- gpr35
- f2rl1.1 (F2R like trypsin receptor 1, tandem duplicate 1)
- LOC100329768 (G protein-coupled receptor 20)
- gpr65 (G protein-coupled receptor 65)
- gpr17 (G protein-coupled receptor 17)
- gpr55a (G protein-coupled receptor 55a)
- si:dkey-163m14
- si:ch211-132p1
- gpr184 (G protein-coupled receptor 184)
- si:dkey-29b11
